Organism: Homo sapiens
Source: Gene Ontology annotations
Aspect: molecular function
Evidence codes: IBA biological aspect of ancestor; IDA direct assay; IEA electronic annotation; IMP mutant phenotype; ISS sequence or structural similarity; TAS traceable author statement

Genes annotated directly (52):
- ABL1 (ABL proto-oncogene 1, non-receptor tyrosine kinase): enables, IDA (has input PRKCD) PMID:10713049
- ALS2 (alsin Rho guanine nucleotide exchange factor ALS2): enables, IDA PMID:16049005
- AXIN1 (axin 1): enables, IDA (has input GSK3B) PMID:9601641
- CAB39 (calcium binding protein 39): enables, IDA PMID:19892943; IDA (has input OXSR1; has input STK39) PMID:21423148; IBA
- CALM1 (calmodulin 1): enables, IDA (has input CAMK2A; directly positively regulates calcium/calmodulin-dependent protein kinase activity) PMID:14722083; TAS PMID:20668654; IDA (has input CAMK2A; part of cellular response to interferon-beta; part of positive regulation of receptor signaling pathway via JAK-STAT) PMID:35568036; IEA
- CALM2 (calmodulin 2): enables, TAS PMID:20668654; IDA (has input CAMK2A; part of cellular response to interferon-beta; part of positive regulation of receptor signaling pathway via JAK-STAT) PMID:35568036; IEA
- CALM3 (calmodulin 3): enables, TAS PMID:20668654; IDA (has input CAMK2A; part of cellular response to interferon-beta; part of positive regulation of receptor signaling pathway via JAK-STAT) PMID:35568036; IEA
- CCDC88A (coiled-coil and HOOK domain protein 88A): enables, ISS; IEA
- CCND1 (cyclin D1): enables, IDA (has input CDK6) PMID:8114739
- CCND2 (cyclin D2): enables, IDA (has input CDK6) PMID:8114739
- CCND3 (cyclin D3): enables, IDA (has input CDK6) PMID:8114739
- CD40LG (CD40 ligand): enables, IDA PMID:15067037
- CDK5R1 (cyclin dependent kinase 5 regulatory subunit 1): enables, IDA (has input LMTK2) PMID:12832520; ISS
- CNOT12 (CCR4-NOT transcription complex subunit 12): enables, IMP (has input PRKDC) PMID:25749521
- DAB2IP (DAB2 interacting protein): enables, IDA (has input MAP3K5) PMID:19903888
- DDX3X (DEAD-box helicase 3 X-linked): enables, IDA PMID:23413191
- DELE1 (DAP3 binding cell death enhancer 1): enables, IDA PMID:32132706; IDA (part of cellular response to stress; part of HRI-mediated signaling; occurs in cytosol; has input EIF2AK1; directly positively regulates eukaryotic translation initiation factor 2alpha kinase activity) PMID:32132706; IDA PMID:32132707; IDA (part of cellular response to stress; part of HRI-mediated signaling; occurs in cytosol; has input EIF2AK1; directly positively regulates eukaryotic translation initiation factor 2alpha kinase activity) PMID:32132707; 7 more
- ETAA1: enables, IDA PMID:27723717; IDA PMID:27723720; IDA (has input ATR) PMID:30139873; IBA
- FAM20A (FAM20A golgi associated secretory pathway pseudokinase): enables, IDA PMID:25789606; IBA
- FERMT2 (FERM domain containing kindlin 2): enables, IMP (occurs in mesenchymal stem cell) PMID:29496737
- GCN1 (GCN1 activator of EIF2AK4): enables, ISS; IEA
- IGF2 (insulin like growth factor 2): enables, ISS (part of insulin receptor signaling pathway); IBA; IEA
- IQGAP1 (IQ motif containing GTPase activating protein 1): enables, IDA (has input BRAF; part of cellular response to epidermal growth factor stimulus; has input BRAF; part of epidermal growth factor receptor signaling pathway) PMID:17563371
- IRGM (immunity related GTPase M): enables, IDA (part of positive regulation of autophagy; part of defense response to bacterium; has input PRKAA1; directly positively regulates protein serine/threonine kinase activity) PMID:25891078; IMP (part of cellular response to virus; has input ULK1) PMID:28389568
- LTF (lactotransferrin): enables, IDA (occurs in fibroblast) PMID:20345905
- MAP2K1 (mitogen-activated protein kinase kinase 1): enables, IDA (has input MAPK3) PMID:8388392; IEA
- MAP2K2 (mitogen-activated protein kinase kinase 2): enables, IDA (has input MAPK3) PMID:8388392; IEA
- MAP3K12 (mitogen-activated protein kinase kinase kinase 12): enables, ISS (has input MAP2K4; occurs in neuron; part of JNK cascade); IEA
- MAP3K13 (mitogen-activated protein kinase kinase kinase 13): enables, ISS (has input MAP2K4; occurs in neuron; part of JNK cascade); IEA
- MAPRE3 (microtubule associated protein RP/EB family member 3): enables, IDA (has input TTBK2) PMID:26323690
- MLST8 (MTOR associated protein MLST8): enables, IDA (has input MTOR) PMID:12718876
- MOB1A: enables, IDA (part of hippo signaling; occurs in cytoplasm; has input LATS1; has input LATS2; directly positively regulates protein serine/threonine kinase activity) PMID:18328708
- MOB1B: enables, IDA (part of hippo signaling; occurs in cytoplasm; has input LATS1; has input LATS2; directly positively regulates protein serine/threonine kinase activity) PMID:18328708
- MTCP1 (mature T cell proliferation 1): enables, IDA PMID:10983986; IDA (has input AKT1) PMID:10983986; IEA; IBA
- NBN (nibrin): enables, IDA (has input ATM; part of DNA damage response; occurs in site of double-strand break) PMID:16622404
- PARP16 (poly(ADP-ribose) polymerase family member 16): enables, IMP (has input EIF2AK3; part of endoplasmic reticulum unfolded protein response; has input ERN1; part of endoplasmic reticulum unfolded protein response) PMID:23103912; IBA
- RAD50 (RAD50 double strand break repair protein): enables, IDA (has input ATM; part of DNA damage response; occurs in site of double-strand break) PMID:16622404
- RHEB (Ras homolog, mTORC1 binding): enables, IDA (has input MTOR; directly positively regulates protein serine/threonine kinase activity) PMID:15854902; IDA (directly positively regulates protein serine/threonine kinase activity) PMID:29236692; IDA (part of cellular response to nutrient levels; part of positive regulation of TORC1 signaling; has input MTOR; directly positively regulates protein serine/threonine kinase activity) PMID:29236692; IBA
- RICTOR (RPTOR independent companion of MTOR complex 2): enables, IDA (part of TORC2 signaling; occurs in Golgi apparatus; has input AKT1; directly positively regulates protein serine/threonine kinase activity) PMID:16221682; IBA
- SAV1 (salvador family WW domain containing protein 1): enables, IDA PMID:29063833; IDA (part of hippo signaling; occurs in cytoplasm; has input STK4; has input STK3; directly positively regulates protein serine/threonine kinase activity) PMID:35429439; IDA (part of hippo signaling; occurs in cytoplasm; has input STK3; directly positively regulates protein serine/threonine kinase activity) PMID:35429439; IDA (part of hippo signaling; occurs in cytoplasm; has input STK3; directly positively regulates protein serine/threonine kinase activity; directly negatively regulates protein-macromolecule adaptor activity) PMID:35429439; 1 more
- SPRY2 (sprouty RTK signaling antagonist 2): enables, IMP PMID:18070883
- STK3: enables, TAS PMID:20412773; IEA
- STK4: enables, TAS PMID:20412773; IEA
- STRADA (STE20 related adaptor alpha): enables, IDA (has input STK11) PMID:12805220; IDA PMID:19892943; IEA; IBA
- STRADB (STE20 related adaptor beta): enables, IEA; IBA
- TAB1 (TGF-beta activated kinase 1 (MAP3K7) binding protein 1): enables, IDA (has input MARK3) PMID:11865055; IDA (has input MAP3K7) PMID:37832545
- TAOK1 (TAO kinase 1): enables, TAS (has input MAPK14; has input MAPK1) PMID:22683681; ISS (has input MARK2)
- TAOK2 (TAO kinase 2): enables, TAS (has input MAPK14; has input MAPK1) PMID:22683681
- TCL1A (TCL1 family AKT coactivator A): enables, IDA (has input AKT1) PMID:10983986; IMP PMID:10983986; IEA; IBA
- TCL1B (TCL1 family AKT coactivator B): enables, IDA PMID:10983986; IDA (has input AKT1) PMID:10983986; IEA; IBA
- TOPBP1 (DNA topoisomerase II binding protein 1): enables, IDA (has input ATR) PMID:21777809
- TPX2 (TPX2 microtubule nucleation factor): enables, IDA PMID:19801554; IBA

Genes annotated directly: enables, IEA (4):
TGFB1, ADIPOQ, DAZAP2, SLC27A1

Genes annotated directly: enables, IBA (7):
DBF4B, DBF4, PARP8, SAMD15, CAB39L, PARP6, RHEBL1

Further genes annotated to more specific terms (13):
CCNB1 CCNK CCNT1 CCNT2 CCNY CCNYL1 CCNYL1B CCNYL2 CCNYL3 CDK5R2 CKS1B CKS2 MNAT1

GO term: protein serine/threonine kinase activator activity
Binds to and increases the activity of a protein serine/threonine kinase.
Identifier: GO:0043539
Synonyms: protein ser/thr kinase activator activity
Parent terms: is a protein kinase activator activity
Child terms with annotated genes: cyclin-dependent protein serine/threonine kinase activator activity (17)
